microRNA set: Fas
Species: Mus musculus
Database: miEAA, NPInter precursor

microRNAs (2):
- mmu-mir-23a
- mmu-mir-23b
